# GOBP_REGULATION_OF_PROTEIN_NEDDYLATION

Organism: Homo sapiens
Source: MSigDB 2026.2.Hs, GO biological process

regulation of protein neddylation

Members (17):
- COPS2 (COP9 signalosome subunit 2)
- COPS3 (COP9 signalosome subunit 3)
- COPS4 (COP9 signalosome subunit 4)
- COPS5 (COP9 signalosome subunit 5)
- COPS6 (COP9 signalosome subunit 6)
- COPS7A (COP9 signalosome subunit 7A)
- COPS7B (COP9 signalosome subunit 7B)
- COPS8 (COP9 signalosome subunit 8)
- COPS9 (COP9 signalosome subunit 9)
- DCUN1D1 (defective in cullin neddylation 1 domain containing 1)
- DCUN1D2 (defective in cullin neddylation 1 domain containing 2)
- DCUN1D3 (defective in cullin neddylation 1 domain containing 3)
- DCUN1D4 (defective in cullin neddylation 1 domain containing 4)
- DCUN1D5 (defective in cullin neddylation 1 domain containing 5)
- EPAS1 (endothelial PAS domain protein 1)
- GPS1 (G protein pathway suppressor 1)
- HIF1A (hypoxia inducible factor 1 subunit alpha)

Exact source: GO:2000434
